# nucleosome positioning (GO:0016584)

Organism: Saccharomyces cerevisiae
Source: YeastEnrichr library GO Biological Process 2018
Set type: genes annotated to a Gene Ontology biological process

Genes (11):
- FUN30 (DNA-dependent ATPase FUN30)
- INO80 (chromatin-remodeling ATPase INO80)
- STH1 (RSC chromatin remodeling complex ATPase subunit STH1)
- TUP1 (chromatin-silencing transcriptional regulator TUP1)
- CHD1 (chromatin-remodeling ATPase CHD1)
- RSC6 (Rsc6p)
- RSC3 (Rsc3p)
- CYC8 (transcription regulator CYC8)
- NUP170 (Nup170p)
- ARP9 (Arp9p)
- ISW2 (DNA translocase)
